hsa-miR-149-5p
Homo sapiens, ENCORI (starBase), predicted sites supported by Argonaute CLIP-seq

Targets (1787):
AAK1 AAR2 ABCA1 ABCA2 ABCA3 ABCB8 ABCC3 ABCC5 ABCD4 ABCE1 ABHD14B ABL2 AC004922.1 AC006064.6 AC010422.6 AC012254.2 AC013489.1 AC020915.4 AC022384.1 AC055839.2 AC092143.1 AC108488.2 AC119674.2 AC132217.2 ACER3
ACIN1 ACLY ACSL3 ACTB ACTR1A ACVR1B ACVRL1 ADAM17 ADAM9 ADAMTS13 ADAR ADCY6 ADD2 ADD3 ADGRB2 ADGRL1 ADGRL2 ADI1 ADIPOR2 ADO AEBP1 AEN AFF4 AFG3L2 AGAP3
AGBL5 AGO1 AGO2 AGPAT5 AGRN AHCY AHI1 AHNAK AKAP1 AKAP10 AKAP13 AKIRIN1 AKT1 AL121758.1 AL135905.2 AL138752.2 AL365205.1 ALB ALDH6A1 ALDH9A1 ALKBH5 ALX4 AMDHD2 AMFR AMOTL2
ANGEL1 ANK3 ANKLE2 ANKRD10 ANKRD11 ANKRD13B ANKRD44 ANKRD52 ANO6 ANTXR1 ANTXR2 AP1G1 AP1M1 AP1S1 AP2B1 AP2M1 APBB1 APC APEH APH1A APLN APOB APP APPL2 AREL1
ARF3 ARF4 ARFGEF2 ARHGAP1 ARHGAP19 ARHGAP39 ARHGDIA ARHGEF17 ARHGEF26 ARHGEF7 ARID1B ARID3B ARID4B ARL6IP5 ARL8A ARLN ARMC6 ARNT2 ARPC1A ARPC2 ARPC4 ARRDC4 ASB1 ASB6 ASCC2
ASH1L ASXL1 ATAD2 ATAD3B ATF7IP ATG12 ATL2 ATM ATOSA ATP11B ATP13A3 ATP1B3 ATP2A2 ATP2B4 ATP5F1C ATP6V1G1 ATP7B ATP8B2 ATP9A ATRX ATXN7L3 B4GALT1 B4GALT5 B4GALT6 BABAM2
BACE2 BACH1 BARX2 BBC3 BBS4 BCAT1 BCL10 BCL2L11 BCL2L13 BCL2L2 BCL2L2-PABPN1 BCL7A BCL9L BCLAF1 BCR BDKRB2 BEND4 BET1L BGN BHLHE40 BHLHE41 BICD2 BIRC3 BIRC5 BLTP2
BMERB1 BMP7 BNIP3L BOD1 BPNT2 BPTF BRD10 BRD4 BRI3BP BRPF3 BSN BTAF1 BTBD2 BTBD3 BTBD7 BTBD9 BTG1 BTG2 BTN3A2 C1orf198 C1QTNF4 C1RL C21orf91 C22orf39 C2CD2
C2CD2L C2orf69 C3orf52 C4orf46 C5orf15 C5orf22 C6orf89 C9orf40 CACNA1C CACNA2D1 CACNB2 CADM2 CALCRL CALM1 CALU CAPN15 CARD8 CARM1 CARMIL1 CASC3 CASP2 CASP3 CASQ2 CASZ1 CAV1
CAV2 CAVIN2 CBX1 CBX3 CBX5 CBX6 CCDC117 CCDC6 CCDC68 CCN2 CCND1 CCND2 CCNI CCNL2 CCNT2 CCT3 CD151 CD34 CD47 CD59 CD80 CD81 CD83 CD93 CD99L2
CDC25B CDC42 CDC42EP3 CDC42SE1 CDC42SE2 CDC73 CDCA5 CDCA8 CDH11 CDH13 CDK12 CDK16 CDK17 CDK18 CDK4 CDK6 CDV3 CEBPD CEBPG CECR2 CELF1 CEND1 CENPB CENPF CEP126
CEP170B CEP72 CEPT1 CERK CERS1 CERS2 CERS6 CFL2 CGN CHCHD10 CHCHD3 CHD1 CHD5 CHD6 CHML CHMP7 CHP1 CHPF CHPT1 CHST3 CHURC1 CIAO1 CIPC CISH CLCN5
CLCN6 CLCN7 CLDN4 CLDND1 CLEC2D CLIP1 CLIP2 CLK2 CLK3 CLOCK CLSTN2 CLUH CMTM4 CMTM7 CMYA5 CNBP CNDP2 CNIH4 CNN3 CNNM4 CNOT12 CNOT6 CNOT6L CNPY3 CNTNAP1
COG3 COL8A1 COLGALT1 COMMD2 COMMD9 COPG1 COPS7A COPZ1 COQ7 CORO1C CORO2B COX10 COX19 CPSF7 CRCP CREB3L2 CREB3L3 CREBL2 CRIM1 CRK CRTAP CRTC2 CS CSF1 CSGALNACT2
CSNK1A1 CSTB CSTPP1 CTCF CTDSP2 CTDSPL CTIF CTNNB1 CTSB CTTNBP2NL CUL1 CUL4A CUL4B CXCL12 CXCL5 CYB5B CYBRD1 CYFIP2 CYP1B1 CYP20A1 CYP2U1 CYP51A1 CYTH3 CZIB DAAM2
DAB2 DAB2IP DAP3 DAZAP1 DAZAP2 DBNDD1 DBNDD2 DBNL DBT DCAF7 DCAKD DCLRE1B DCP1A DCTN3 DCTPP1 DCUN1D4 DDI2 DDX11 DDX19A DDX21 DDX23 DDX3X DDX3Y DDX42 DDX6
DEDD DEK DENND5B DENR DES DESI2 DET1 DGCR2 DGKD DGLUCY DGUOK DHCR24 DHRS2 DHX40 DIDO1 DLG3 DLG4 DLG5 DMRTA2 DNAJA3 DNAJB1 DNAJB12 DNAJB6 DNAJB9 DNAJC14
DNAJC16 DNAJC18 DNAJC24 DNAJC5 DNAJC9 DNASE2 DNM3 DNMBP DOCK10 DPP4 DPY19L1 DPYSL2 DPYSL3 DPYSL5 DROSHA DTD2 DTNA DUSP16 DUSP3 DUSP4 DVL1 DYNC1LI2 DYNLL2 E2F3 EAF1
EARS2 EBP EDA EDEM1 EEF2K EEIG1 EFCAB14 EFHD1 EFHD2 EFNA1 EFNA4 EFNA5 EFR3A EGFR EGLN3 EHD2 EIF2AK2 EIF3A EIF3B EIF4A1 EIF4B EIF4G1 EIF5 ELAVL1 ELAVL3
ELF4 ELK1 ELL ELL2 ELMOD1 ELOA ELOVL2 ELOVL7 ELP4 ELP5 ELP6 EMC1 ENG ENPP2 ENSA ENTPD4 ENTPD6 EPB41 EPB41L1 EPHA4 EPHB3 EPS15 EPS8 ERAL1 ERBB3
ERLIN1 ERMP1 ERP29 ERRFI1 ESRP2 EVC2 EXOC5 EXOSC2 EXOSC6 EXTL3 FADS2 FAF1 FAF2 FAM120A FAM168B FAM171B FAM193B FAM199X FAM20B FAM219A FAM222B FAM234B FAM53C FANCE FAT1
FBH1 FBLN1 FBXL16 FBXO10 FBXO31 FBXO33 FBXO41 FBXW2 FCHSD2 FEM1C FGFBP3 FH FHIP2A FHIP2B FKBP5 FKRP FLNA FLNB FLOT2 FLT1 FMR1 FOS FOSL1 FOSL2 FOXA1
FOXC1 FOXJ3 FOXK1 FOXN2 FOXO3 FOXP1 FOXRED2 FRMD4A FRS2 FSCN1 FSD1 FSTL1 FSTL3 FSTL4 FTO FURIN FUT9 FXYD5 FYN FZD3 FZD5 FZR1 G6PC3 GABARAPL2 GABRB2
GALNT2 GANAB GAREM1 GARRE1 GARS1 GAS2L1 GATA4 GATAD2B GCLC GCN1 GEMIN4 GFER GFOD1 GFOD2 GFPT1 GGA2 GGT7 GHITM GID8 GIGYF1 GIT1 GIT2 GJC1 GK5 GLS
GLYR1 GMEB2 GNAI3 GNG7 GNL2 GNL3L GNPNAT1 GNPTAB GOLGB1 GOLPH3 GOLT1B GOSR2 GPAT2 GPATCH8 GPC1 GPC4 GPD1L GPR107 GPR137 GPR180 GPRC5B GRAMD1B GRID2IP GRIN1 GRPEL1
GRPEL2 GSKIP GTF2F1 GTF3C1 GTPBP1 GTPBP10 GUCD1 GUCY1A2 GXYLT1 H1-0 H2AX HACD3 HADH HBS1L HCFC1 HCLS1 HDAC2 HDHD2 HECTD1 HEG1 HERC2 HES2 HEY1 HIC2 HIP1R
HIPK1 HIPK2 HM13 HMGA2 HMGCR HNRNPA1 HNRNPA2B1 HNRNPDL HNRNPU HNRNPUL2 HOXB6 HP1BP3 HS3ST3B1 HS6ST2 HS6ST3 HSP90B1 HSPA13 HSPA9 HSPB2 HSPB2-C11orf52 HSPB6 HUS1 IBA57 ICA1 ID3
ID4 IDH1 IDH2 IDH3A IDH3G IFFO2 IFNAR1 IGF1R IGF2 IGF2BP1 IGF2BP2 IGFBP5 IHH IKBIP IL11 IL1B IL2RB IL4R IL6 ILRUN IMPACT IMPDH1 INTS6 IP6K1 IP6K2
IPO9 IQCE IQSEC2 IRAK1 IREB2 IRGQ ITGA11 ITGA3 ITGA5 ITGB3 ITM2C ITPR1 ITPRIPL2 IWS1 JAM3 JCHAIN JMJD1C JPH1 JPT2 JRK JUN KANK2 KANSL3 KAT14 KAT6A
KAZN KCNC1 KCNC4 KCNH6 KCNJ11 KCNJ9 KCTD10 KCTD12 KCTD15 KCTD17 KCTD2 KCTD20 KCTD7 KDM2A KDM5A KDM5B KHSRP KIAA0319L KIAA0513 KIAA0930 KIAA1586 KIDINS220 KIF1A KIF1B KIF1C
KIF20A KIF23 KIF2A KIFBP KITLG KLF10 KLF3 KLHDC10 KLHDC3 KLHL21 KLHL24 KLHL28 KLHL29 KLHL3 KMT2A KMT2C KMT2D KMT2E KMT5A KPNA1 KPNA6 KRT80 KSR2 KXD1 L1CAM
L3MBTL3 LAMA4 LAMC1 LANCL1 LARP4 LARP4B LARS2 LASP1 LBH LCLAT1 LDB3 LDHA LDLR LGALS8 LHFPL2 LIFR LIMD1 LIMK1 LIMK2 LINGO1 LIX1 LMBR1L LMBRD2 LMNB2 LNPEP
LNX2 LONP2 LONRF1 LOX LPAR1 LPGAT1 LPL LPP LRATD1 LRATD2 LRCH3 LRIG1 LRP5 LRPAP1 LRRTM2 LSM12 LSM14B LSM5 LSM8 LTAP1 LUC7L3 LY6E LYRM7 LZTS2 M6PR
MACF1 MAEA MAFF MAGED2 MAGEE1 MAML1 MAML2 MAN2A2 MANBAL MANF MAP1A MAP1B MAP2K1 MAP2K4 MAP3K11 MAP3K2 MAP3K4 MAP3K9 MAP4 MAP4K4 MAP7D1 MAP9 MAPK3 MAPK6 MAPK9
MAPKAPK2 MARCHF8 MARCKSL1 MARK3 MAT2A MATCAP2 MAU2 MAVS MAZ MBD3 MBNL1 MCAT MCL1 MCRS1 MCU MDN1 MECP2 MED13L MED15 MED22 MEN1 MESD MEX3A MFAP4 MGA
MGAT4A MGRN1 MIB1 MIDEAS MIEF2 MIMS2 MINDY2 MINK1 MITF MKI67 MKRN2 MKS1 MLEC MLLT1 MLLT3 MME MMP15 MMRN1 MMS22L MNT MOB3A MPDU1 MPEG1 MPI MPZL1
MPZL2 MRI1 MROH7-TTC4 MRPL17 MRPL18 MRPL3 MRPL30 MRPL4 MRPL9 MRPS2 MRPS25 MRPS5 MRTFA MSH6 MTA1 MTAP MTCL2 MTDH MTF1 MTHFD2 MTHFR MTMR12 MTMR3 MTSS2 MTURN
MTUS1 MUL1 MVB12B MYCBP2 MYH9 MYL6 MYLK MYO18A MYO1C MYO5A MYO9B N4BP3 NAA40 NACC1 NAGLU NAGS NAP1L5 NAPEPLD NAT9 NAV1 NAV2 NCAPD2 NCAPH2 NCDN NCEH1
NCLN NCOA3 NCOA5 NCR3LG1 NDFIP2 NDST1 NDUFA10 NDUFC1 NEBL NECAB3 NECTIN1 NEDD4 NEFH NEFM NEK6 NEO1 NETO2 NEURL1 NF1 NF2 NFAT5 NFATC2IP NFIB NFIC NFKBIA
NFYA NHERF1 NHLRC3 NHSL3 NIBAN2 NIPA2 NIPAL2 NIPAL3 NIPSNAP1 NISCH NKX3-1 NME4 NMT1 NNAT NOL9 NOLC1 NONO NOP2 NOTCH1 NOTCH2 NOVA2 NPTN NR2C2 NR6A1 NRP1
NRP2 NRSN2 NSD1 NSFL1C NSUN4 NT5C2 NTRK2 NTRK3 NUCKS1 NUDCD3 NUDT16 NUDT16L1 NUDT21 NUFIP2 NUP58 NUP62 NUS1 OAS3 OAT OGT OLFM1 OMG OPA1 OPN3 ORAI2
ORC2 OSBP OTUD7B OTULIN P4HB PABPN1 PACS2 PACSIN2 PADI2 PAFAH1B2 PAG1 PAICS PAIP2B PALLD PALM2AKAP2 PALS1 PAN3 PANK3 PANX1 PAPOLA PARD6B PARVA PARVB PATL1 PBRM1
PCBP2 PCDH1 PCDHGA1 PCDHGA10 PCDHGA11 PCDHGA12 PCDHGA2 PCDHGA3 PCDHGA4 PCDHGA5 PCDHGA6 PCDHGA7 PCDHGA8 PCDHGA9 PCDHGB1 PCDHGB2 PCDHGB3 PCDHGB4 PCDHGB5 PCDHGB6 PCDHGB7 PCDHGC3 PCDHGC4 PCDHGC5 PCGF3
PCGF6 PCLO PCSK6 PCSK9 PCYT2 PDCD7 PDE1A PDE3A PDE4D PDE7A PDE8B PDGFC PDGFRB PDIA6 PDLIM1 PDPK1 PDPN PDS5A PDXDC1 PDXK PEA15 PEAK1 PEG10 PES1 PEX19
PFKFB3 PGAP6 PGK1 PHACTR4 PHAF1 PHB2 PHC2 PHC3 PHF13 PHF20 PHF3 PHGDH PHLPP2 PI15 PI4KB PIGQ PIGY PIK3R3 PIP4K2A PIP4K2B PIP5K1A PKDCC PKM PLA2G15 PLA2R1
PLAG1 PLD1 PLEC PLEKHA6 PLEKHG3 PLEKHJ1 PLIN3 PLK2 PLPP3 PLS3 PLXNA1 PLXNA2 PMEPA1 PMM2 PNMA2 PNN PNPO PODXL POFUT1 POLA2 POLDIP2 POLDIP3 POLR1A POLR1D POLR1F
POLR2D POLR3H POMT2 POU2F1 PPARA PPARD PPARGC1B PPCDC PPFIA1 PPIA PPIG PPIL2 PPIL4 PPIP5K2 PPM1A PPM1F PPM1H PPP1CB PPP1R12B PPP1R12C PPP1R15B PPP1R3B PPP3CA PPP3R1 PRDM15
PRDM2 PRDX5 PRDX6 PRKACB PRKAR1B PRKCSH PRKX PRMT2IP PRP4K PRR14L PRRC1 PRRG1 PRTG PSAP PSMA5 PSMD13 PSMD3 PSMD5 PSME2 PSME4 PSMG3 PTAR1 PTCD1 PTGFRN PTP4A1
PTPN11 PTPN12 PTPN14 PTPN18 PTPRK PTPRT PUM1 PURB PVR PWP1 PXN PYGB PYURF QRICH1 QSOX1 R3HDM4 RAB10 RAB11FIP1 RAB11FIP3 RAB11FIP4 RAB21 RAB22A RAB31 RAB39B RAB3B
RAB3D RAB40B RAB4A RAB6B RAB7A RAB8A RABGAP1L RABL6 RACGAP1 RAD23A RAF1 RALB RAN RANBP10 RANGAP1 RAPGEF5 RASGRF2 RASSF5 RASSF8 RBCK1 RBFOX2 RBM10 RBM25 RBM3 RBM33
RBMS1 RCC2 RCE1 RCOR1 RDH10 RDX RER1 REV3L RGMA RGS2 RGS3 RHBDF1 RHOBTB3 RHOF RHOU RIC8A RIMKLB RIMS4 RNASEH1 RNF11 RNF114 RNF138 RNF169 RNF185 RNF19B
RNF220 RNF24 RNF26 RNF4 RNF41 RNF43 RNF44 RNGTT RNMT RO60 ROBO1 ROBO4 RPL13A RPL15 RPL37 RPLP0 RPS6KA2 RPS6KB2 RRBP1 RREB1 RRM2 RRP15 RRP7A RSBN1 RSL1D1
RTEL1 RTEL1-TNFRSF6B RTF1 RTF2 RTL6 RTL8C RYBP S100PBP S1PR1 SAFB SAFB2 SAMD12 SAMD4B SAP30BP SAR1B SARM1 SBF1 SCAF11 SCAMP1 SCAMP4 SCD SCN5A SCP2 SCRN1 SCYL1
SDC3 SDC4 SDCBP SDE2 SEC14L1 SEC22C SEC23A SEC24C SEC31B SEC61A1 SEH1L SEL1L SELENOI SELENON SEMA4D SEMA5A SENP2 SENP3-EIF4A1 SEPTIN6 SEPTIN7 SEPTIN8 SEPTIN9 SERF2 SERINC3 SERPINE1
SERPINH1 SERTAD2 SESN2 SETD1A SETD2 SETD3 SETD5 SF1 SFRP1 SFXN5 SGK2 SGPP1 SGTA SH2B3 SH3BGRL3 SH3BP5 SH3GL3 SH3PXD2A SH3PXD2B SHB SHC2 SHISA5 SHMT2 SHROOM2 SHROOM3
SIDT1 SIGMAR1 SIK3 SIN3B SIRPA SLC11A2 SLC17A5 SLC17A7 SLC19A2 SLC1A2 SLC1A5 SLC20A1 SLC25A22 SLC25A25 SLC27A1 SLC2A1 SLC2A8 SLC30A1 SLC30A7 SLC31A2 SLC35A4 SLC35B4 SLC35F2 SLC36A1 SLC38A1
SLC38A6 SLC44A2 SLC46A1 SLC46A3 SLC48A1 SLC5A1 SLC5A6 SLC60A1 SLC66A2 SLC68A1 SLC6A6 SLC6A9 SLC7A1 SLC7A11 SLC7A5 SLC7A6 SMAD1 SMAD5 SMARCC1 SMARCC2 SMC4 SMCR8 SMG5 SMIM3 SMPD1
SNAP47 SNCB SNED1 SNRNP200 SNRNP25 SNX13 SNX27 SNX30 SOAT1 SOCS1 SOCS3 SOCS6 SON SORT1 SOX4 SOX7 SPARC SPATA33 SPC24 SPECC1L SPIN1 SPINT1 SPON1 SPOP SPPL2B
SPR SPRTN SPTAN1 SPTLC1 SPTLC2 SPTY2D1 SREBF2 SRF SRPRA SRPX SRRM4 SRRT SRSF11 SRSF3 SRSF4 SRSF5 SRXN1 SS18 SSH2 SSNA1 SSR3 ST3GAL1 ST8SIA3 STARD3 STAT2
STAT5B STAT6 STAU1 STK10 STK17B STK24 STK35 STK38 STK4 STRADB STRBP STRN4 STX16 STX1A STX6 SUB1 SUDS3 SUGP2 SUN2 SUPT16H SURF4 SYAP1 SYN1 SYNGR1 SYNGR2
SYP SYS1-DBNDD2 SYT1 SYT7 SZRD1 TAB1 TAB2 TACC1 TAF15 TAF6 TAF8 TANC2 TANGO2 TATDN2 TBC1D14 TBC1D16 TBC1D17 TBC1D22B TBC1D24 TBC1D2B TBL1X TCEAL8 TCEANC2 TCF12 TCOF1
TEAD1 TEK TENM3 TENT5A TENT5C TET2 TET3 TFCP2L1 TFRC TGFBR2 TGFBR3 TGIF2 TGOLN2 THEM4 THRB TIA1 TICRR TIMM13 TIMP2 TJP1 TKFC TLE3 TM2D3 TM9SF4 TMBIM1
TMBIM6 TMED10 TMED3 TMED9 TMEM109 TMEM123 TMEM127 TMEM130 TMEM132B TMEM140 TMEM184B TMEM214 TMEM245 TMEM248 TMEM259 TMEM63C TMEM68 TMEM9 TMEM9B TMF1 TMOD2 TMX3 TNFAIP2 TNFAIP3 TNFRSF10A
TNFRSF10D TNFRSF12A TNPO1 TNRC6A TNRC6B TNS1 TOM1L2 TOMM6 TOP1 TOR2A TP53BP2 TP53INP1 TPD52L2 TPM1 TPM2 TPRG1L TRAK2 TRAM2 TRANK1 TRAPPC10 TRAPPC3 TRIB2 TRIB3 TRIM14 TRIM44
TRIM46 TRIO TRIP11 TRIP12 TRRAP TSC22D3 TSKU TSLIG3A TSPAN14 TSPAN4 TSPAN6 TSPAN9 TSR1 TTC38 TTC4 TTF2 TTN TTYH2 TTYH3 TUB TUBA1B TUBA1C TUBB3 TUBB6 TULP3
TXLNA TXNDC15 TXNIP TYRO3 UBA2 UBALD1 UBE2A UBE2G1 UBE2H UBE2J1 UBE2K UBE2L3 UBE2N UBE2O UBE3D UBFD1 UBL4A UBN2 UBP1 UBR1 UBR7 UBTF UBXN1 UCK1 UCP2
UGGT1 UHMK1 ULK2 UNC13A UNC5B UNG URM1 USB1 USP10 USP22 USP24 USP31 USP37 USP46 USP9X UST UTP14A VAMP2 VASH1 VAT1 VCF1 VCL VEGFB VKORC1L1 VPS25
VPS26C VPS37B VPS37C VPS39 VPS4A VPS53 VTI1B VWA1 WAPL WASF2 WASHC5 WBP1L WBP2 WDFY1 WDR1 WDR20 WDR26 WDR36 WDR37 WDR4 WDR43 WDR5 WDR62 WDR7 WDR82
WDTC1 WIPF3 WIPI1 WIZ WNK2 WNT5A WNT7B WSB1 WWP1 XIAP XKR8 XPC XPO7 YAP1 YDJC YJEFN3 YME1L1 YRDC YWHAG ZBTB16 ZBTB34 ZBTB4 ZBTB47 ZBTB5 ZC3H10
ZC3H18 ZC3H7B ZCCHC14 ZCCHC2 ZCCHC24 ZCCHC3 ZCCHC9 ZDHHC18 ZDHHC22 ZDHHC3 ZDHHC7 ZDHHC9 ZER1 ZFAND1 ZFAND3 ZFHX3 ZFP36L2 ZGRF1 ZHX1 ZHX3 ZMIZ2 ZNF106 ZNF142 ZNF260 ZNF264
ZNF274 ZNF276 ZNF281 ZNF282 ZNF3 ZNF319 ZNF443 ZNF445 ZNF490 ZNF512B ZNF516 ZNF562 ZNF570 ZNF589 ZNF592 ZNF594 ZNF597 ZNF607 ZNF618 ZNF621 ZNF644 ZNF646 ZNF70 ZNF704 ZNF710
ZNF74 ZNF740 ZNF786 ZNF8 ZNF839 ZNFX1 ZPR1 ZRANB1 ZSCAN25 ZSCAN32 ZSWIM6 ZYG11B
